GO term: lateral cortical node
Species: Aspergillus nidulans FGSC A4
Database: Gene Ontology annotations
Description: A protein complex that is anchored at the cortical face of the plasma membrane, and contains proteins involved in regulating cell cycle progression. In Schizosaccharomyces pombe, lateral cortical nodes are several megadaltons in size, and contain Slf1, which anchors the complex at the membrane, and the methyltransferase Skb1 in stoichiometric quantities, and may contain other proteins.
Identifier: GO:1990463
Synonyms: Skb1-containing cortical node
Parent terms: is a protein-containing complex; part of lateral cell cortex
Aspect: cellular component
Evidence codes: IEA electronic annotation

Genes annotated directly (1):
- ANIA_00134 (protein arginine N-methyltransferase): part of, IEA
